microRNA set: activation of protein kinase B activity (GO:0032148)
Species: Mus musculus
Database: miEAA, GO Annotations indirect mature

microRNAs (72):
mmu-miR-377-3p, mmu-miR-301b-3p, mmu-miR-10b-5p, mmu-miR-706, mmu-miR-669c-3p, mmu-miR-96-3p, mmu-miR-7026-3p, mmu-miR-410-3p, mmu-let-7b-5p, mmu-miR-1195, mmu-miR-6902-3p, mmu-miR-34b-5p, mmu-miR-139-5p, mmu-miR-146a-5p, mmu-miR-1199-5p, mmu-miR-466i-3p, mmu-miR-362-5p, mmu-miR-290a-5p, mmu-miR-466i-5p, mmu-miR-340-5p, mmu-miR-709, mmu-miR-298-5p, mmu-miR-876-5p, mmu-miR-324-3p, mmu-miR-5135,
mmu-miR-26a-5p, mmu-miR-1a-3p, mmu-miR-133a-3p, mmu-miR-466q, mmu-miR-9-5p, mmu-miR-494-3p, mmu-miR-3089-5p, mmu-miR-467f, mmu-miR-31-5p, mmu-miR-149-5p, mmu-miR-329-3p, mmu-miR-339-5p, mmu-miR-10a-5p, mmu-miR-1194, mmu-miR-582-5p, mmu-miR-17-5p, mmu-miR-33-5p, mmu-miR-204-5p, mmu-miR-29a-3p, mmu-miR-466f-3p, mmu-miR-150-5p, mmu-miR-466l-3p, mmu-miR-29b-3p, mmu-miR-5098, mmu-miR-495-3p,
mmu-miR-3090-5p, mmu-miR-362-3p, mmu-miR-218-5p, mmu-miR-7b-5p, mmu-miR-292a-5p, mmu-miR-466d-5p, mmu-miR-297a-5p, mmu-miR-669g, mmu-miR-1192, mmu-miR-211-5p, mmu-miR-425-5p, mmu-miR-15a-5p, mmu-miR-665-3p, mmu-miR-466k, mmu-miR-1912-3p, mmu-miR-344e-3p, mmu-miR-7008-3p, mmu-miR-346-3p, mmu-miR-344d-3p, mmu-miR-466l-5p, mmu-miR-3065-5p, mmu-miR-18a-5p
